Transcription factor: SNT2 (DNA-binding E3 ubiquitin-protein ligase SNT2)
Species: Saccharomyces cerevisiae
Database: UniBind robust binding sites
Method: ChIP-seq peaks with a well-placed motif match, within 500 bases of a transcription start site

Genes with a site, most supported first (237):
CYC3, YAT1, YNCB0002W, BOI1, SSA3, YBL044W, FUI1, YBL029C-A, ACH1, FMT1, PDR3, LDB7, UGA2, GAL10, GAL1, FUR4, BAP2, SLM4, ECM33, TEC1, VID24, SND3, YBR138C, ATG42, SUP45,
YBR209W, YNCB0017C, VAC17, CHA1, GLK1, YCL041C, YCL042W, PDI1, ATG22, YCR064C, HCM1, YNCC0014W, INH1, RGT2, YDL124W, HNT1, HEM12, IPT1, HSP42, GCD6, YNCD0017W, YDR222W, SSF2, PDR15, RPS18A,
RIB3, PSP1, GNP1, YDR524C-A, API2, SNA2, BNR1, POT1, AIM20, TIR3, YIL012W, PMP2, GTT3, ARB1, PHM8, YNCE0016C, DOT6, YER088C-A, YER088W-B, SCR1, YER137C, YER137W-A, FTR1, SPI1, TOG1,
PUG1, YFL015C, YFL015W-A, MDJ1, IGD1, LSB3, MET13, YGL072C, SDS23, LEU1, YGR035C, YGR035W-A, CLD1, MEP1, YGR121W-A, RTS3, YGR161W-C, RTA1, YHB1, SHU1, LEU5, YHK8, YHR138C, IMD2, GON7,
ATG36, HAL5, YJL107C, PRY1, APS2, PTK2, RSM7, URA1, YKL096C-B, CWP2, YKL097C, SRX1, CYT2, YKL068W-A, FBA1, ASK1, UGP1, YKL036C, AIM26, CAP1, LAC1, PRY2, GAP1, YCT1, TPO1,
COX19, AAT2, SPT8, ERG3, GAL2, GIS3, YLR111W, YLR112W, GID11, YLR149C-A, STM1, YLR152C, HMX1, YLR235C, YLR236C, THI7, YLR255C, HAP1, PDR8, BOP2, YLR278C, YLR279W, YLR280C, RSO55, YLR297W,
YLR299C-A, ACO1, TRR4, CIS1, TAL1, ILV5, VID22, YLR374C, STP3, DIF1, YLR437C-A, CAR2, YML122C, PHO84, YML089C, YML090W, RPM2, ALO1, CYB2, YML054C-A, MOT3, YMR103C, SPG4, YMR122C, NCW1,
YMR194C-A, ICY1, COA6, HOR7, YMR265C, RSN1, SCW10, YMR306C-A, GAS1, ADH6, PCL1, POP3, ZWF1, PDR16, PBR1, IPI3, NAF1, ESBP6, YNL103W-A, LEU4, NIS1, TPM1, ARE2, EGO4, GRE2,
SHR5, MDY2, CIN5, YOR029W, YOR050C, YVC1, YNCO0018W, RAS1, SUF5, PDR5, ENV9, YOR343C, PUT4, GDH1, YOR376W, ISU1, YPL088W, RLM1, LCL1, SVL3, YPL025C, CIP1, HST2, YNCP0011C, SPO24,
TKL1, YPR074W-A, FHL1, YPR137C-A, YPR137C-B, YNCP0019W, YPR145C-A, YPR146C, CUR1, KRE6, YNCP0022W, AQY1
